Organism: Homo sapiens
Source: DisGeNET, curated associations
Class: Disease or Syndrome

Associated genes (13):
- CALCA (calcitonin related polypeptide alpha): score 0.30; CTD; 2 papers
- CALCR (calcitonin receptor): score 0.30; CTD; 1 papers
- CASR (calcium sensing receptor): score 0.30; CTD; 1 papers
- CYP24A1 (cytochrome P450 family 24 subfamily A member 1): score 0.30; CTD; 1 papers
- CYP27B1 (cytochrome P450 family 27 subfamily B member 1): score 0.30; CTD; 1 papers
- IL6 (interleukin 6): score 0.30; CTD; 1 papers
- TNFRSF11B (TNF receptor superfamily member 11b): score 0.30; CTD; 1 papers
- PTH (parathyroid hormone): score 0.30; CTD; 6 papers
- PTHLH (parathyroid hormone like hormone): score 0.30; CTD; 4 papers
- SLC34A1 (solute carrier family 34 member 1): score 0.30; CTD; 1 papers
- TNF (tumor necrosis factor): score 0.30; CTD; 1 papers
- TNFSF11 (TNF superfamily member 11): score 0.30; CTD; 1 papers
- KL (klotho): score 0.30; CTD; 1 papers

Disease: Milk-Alkali Syndrome
UMLS: C0026141
